Organism: Bos taurus
Source: Gene Ontology annotations
Aspect: biological process
Evidence codes: ISS sequence or structural similarity

Genes annotated directly (1):
- MEF2C (myocyte enhancer factor 2C): involved in, ISS

GO term: regulation of synaptic activity
Any process that modulates the frequency, rate or extent of synaptic activity, the controlled release of neurotransmitters into the synaptic cleft and their subsequent detection by a postsynaptic cell.
Identifier: GO:0060025
Parent terms: is a modulation of chemical synaptic transmission; part of regulation of synapse structure or activity
